positive regulation of phosphatidylinositol 3-kinase activity (GO:0043552)
Mus musculus, miEAA, GO Annotations mature

microRNAs (1):
mmu-miR-467b-5p
